GO term: transcription regulator complex
Species: Candida albicans SC5314
Database: Gene Ontology annotations
Description: A protein complex that is capable of associating with DNA by direct binding, or via other DNA-binding proteins or complexes, and regulating transcription.
Identifier: GO:0005667
Parent terms: is a protein-containing complex
Child terms with annotated genes: RNA polymerase I transcription regulator complex (6); NuRD complex (1); transcription repressor complex (4); Cbf1-Met4-Met28 complex (2); RNA polymerase II transcription regulator complex (55); RNA polymerase III transcription regulator complex (6)
Aspect: cellular component
Evidence codes: IBA biological aspect of ancestor; IDA direct assay; IGI genetic interaction

Genes annotated directly (2):
- TAC1 (Tac1p): part of, IDA PMID:15590837
- TBP1 (TATA-binding protein): part of, IGI with SGD:S000000950 PMID:9537374

Genes annotated directly: part of, IBA (4):
CAALFM_C400390WA, GCN4, NRG1, TEC1

Further genes annotated to more specific terms (73):
- BRF1 (transcription factor TFIIIB subunit)
- CAALFM_C101820CA (TFIIH complex kinase subunit)
- CAALFM_C107280CA (TFIIH complex subunit)
- CAALFM_C107810CA (uncharacterized protein)
- CAALFM_C110120CA (transcription factor TFIIE subunit)
- CAALFM_C110920WA (transcription factor TFIIIC subunit)
- CAALFM_C200220CA (transcription factor IIF subunit)
- CAALFM_C201490CA (TFIIH/NER complex subunit)
- CAALFM_C202500WA (TATA-binding protein-associated factor TAF7)
- CAALFM_C202630WA (uncharacterized protein)
- CAALFM_C205860CA (uncharacterized protein)
- CAALFM_C210680WA (uncharacterized protein)
- CAALFM_C303930WA (uncharacterized protein)
- CAALFM_C306170CA (uncharacterized protein)
- CAALFM_C306350WA (mediator complex subunit)
- CAALFM_C306550CA (TFIIH complex subunit)
- CAALFM_C401910WA (transcription factor TFIIIC subunit)
- CAALFM_C403090WA (transcription initiation factor IIA large subunit)
- CAALFM_C404120CA (TFIIH/NER complex subunit)
- CAALFM_C404510WA (transcription factor TFIIIC subunit)
- CAALFM_C406090CA (uncharacterized protein)
- CAALFM_C503830CA (chromatin modification protein)
- CAALFM_C600640CA (TFIIH/NER complex subunit)
- CAALFM_C701400CA (uncharacterized protein)
- CAALFM_CR01420WA (transcription factor TFIIIB subunit)
- CAALFM_CR02970CA (TFIIH/NER complex ATPase/helicase subunit)
- CAALFM_CR04310CA (uncharacterized protein)
- CAALFM_CR04450CA (chromatin modification protein)
- CAALFM_CR05560WA (TFIIH/NER complex subunit)
- CAP1 (DNA-binding transcription factor)
- CGA1
- FCR3 (Fcr3p)
- HAP2 (Hap2p)
- HAP3 (Hap3p)
- HAP31 (Hap31p)
- HAP43 (Hap43p)
- HAP5 (Hap5p)
- HDA1 (histone deacetylase)
- HFL2 (negative cofactor 2 transcription regulator complex subunit)
- KIN28
- MBP1 (transcription factor)
- MED14 (Med14p)
- MED17 (Med17p)
- MED18 (Med18p)
- MED19 (Med19p)
- MED4 (Med4p)
- MED7 (mediator complex subunit)
- MED8 (Med8p)
- MET28 (Met28p)
- MET4 (Met4p)
- NCB2 (negative cofactor 2 transcription regulator complex subunit)
- PHO4 (phosphate-sensing transcription factor)
- RRN11 (Rrn11p)
- SKN7 (kinase-regulated stress-responsive transcription factor)
- SOH1 (Soh1p)
- SSN6 (transcription regulator)
- SWI4 (SBF complex DNA-binding subunit)
- SWI6 (transcriptional regulator)
- TAF10
- TAF12
- TAF12L
- TAF14 (TATA-binding protein-associated factor)
- TAF145 (Taf145p)
- TAF19 (Taf19p)
- TAF4 (Taf4p)
- TAF60 (Taf60p)
- TCC1 (Tcc1p)
- TFA1 (transcription factor TFIIE subunit)
- TFB3 (TFIIH/NER complex subunit)
- TFC4 (transcription factor TFIIIC subunit)
- TFG1 (transcription factor IIF subunit)
- TOA2 (transcription initiation factor IIA subunit gamma)
- TSM1 (Tsm1p)
